# postnatal lethality, complete penetrance

Organism: Rattus norvegicus
Source: Rat Genome Database, Mammalian Phenotype annotations

premature death anytime between the neonatal period and weaning age of all organisms of a given genotype in a population (Mus: P1 to approximately 3 weeks of age)

Genes whose perturbation gives this phenotype (1):
- Fah (fumarylacetoacetate hydrolase): PMID:27510266

Identifier: MP:0011085
Synonyms: complete postnatal lethality; juvenile lethality, complete penetrance
Parent terms: is a postnatal lethality; is a lethality during fetal growth through weaning, complete penetrance
